# MP_ORGAN_OF_CORTI_DEGENERATION

Organism: Mus musculus
Source: MSigDB 2026.2.Mm, Mammalian Phenotype Ontology

a retrogressive impairment of function or destruction of all or part the highly specialized epithelium in the floor of the ductus cochlearis

Members (53):
- Adgrv1 (adhesion G protein-coupled receptor V1)
- Ap1g1 (adaptor protein complex AP-1, gamma 1 subunit)
- Ap3d1 (adaptor-related protein complex 3, delta 1 subunit)
- Apoe (apolipoprotein E)
- Atp2b2 (ATPase, Ca++ transporting, plasma membrane 2)
- Atp8b1 (ATPase, class I, type 8B, member 1)
- Cdh23 (cadherin related 23 (otocadherin))
- Clic5 (chloride intracellular channel 5)
- Clrn1 (clarin 1)
- Col11a1 (collagen, type XI, alpha 1)
- Ednrb (endothelin receptor type B)
- Elmod1 (ELMO/CED-12 domain containing 1)
- Espn (espin)
- Gata3 (GATA binding protein 3)
- Gfi1 (growth factor independent 1 transcription repressor)
- Gjb6 (gap junction protein, beta 6)
- Grxcr1 (glutaredoxin, cysteine rich 1)
- Hgf (hepatocyte growth factor)
- Idua (iduronidase, alpha-L)
- Ildr1 (immunoglobulin-like domain containing receptor 1)
- Kcne1 (potassium voltage-gated channel, Isk-related subfamily, member 1)
- Kcnj10 (potassium inwardly-rectifying channel, subfamily J, member 10)
- Kcnq1 (potassium voltage-gated channel, subfamily Q, member 1)
- Kit (Kit proto-oncogene receptor tyrosine kinase)
- Lhfpl5 (lipoma HMGIC fusion partner-like 5)
- Map3k1 (mitogen-activated protein kinase kinase kinase 1)
- Mpv17 (MpV17 mitochondrial inner membrane protein)
- Myo15a (myosin XVA)
- Myo6 (myosin VI)
- Naglu (alpha-N-acetylglucosaminidase (Sanfilippo disease IIIB))
- Ngfr (nerve growth factor receptor (TNFR superfamily, member 16))
- Pcdh15 (protocadherin 15)
- Phex (phosphate regulating endopeptidase homolog, X-linked)
- Pou4f3 (POU domain, class 4, transcription factor 3)
- Ptprq (protein tyrosine phosphatase receptor type Q)
- Rdx (radixin)
- S1pr2 (sphingosine-1-phosphate receptor 2)
- Slc12a6 (solute carrier family 12, member 6)
- Slc12a7 (solute carrier family 12, member 7)
- Slc26a4 (solute carrier family 26, member 4)
- Slc26a5 (solute carrier family 26, member 5)
- Slc4a7 (solute carrier family 4, sodium bicarbonate cotransporter, member 7)
- Sod1 (superoxide dismutase 1, soluble)
- Synj2 (synaptojanin 2)
- Tbx1 (T-box 1)
- Thrb (thyroid hormone receptor beta)
- Tmc1 (transmembrane channel-like gene family 1)
- Tmprss3 (transmembrane protease, serine 3)
- Tmtc4 (transmembrane and tetratricopeptide repeat containing 4)
- Tomt (transmembrane O-methyltransferase)
- Tub (TUB bipartite transcription factor)
- Ush1c (USH1 protein network component harmonin)
- Usp53 (ubiquitin specific peptidase 53)

Exact source: MP:0000043
